Disease: sickle cell disease
Species: Homo sapiens
Database: Alliance of Genome Resources disease annotations
Description: A blood protein disease that is characterized by chronic hemolytic anemia and intermittent vaso-occlusive events that result in tissue ischemia leading to acute and chronic pain as well as organ damage that can affect any organ system, resulting from the replacement of one of the beta-globin subunits in hemoglobin with atypical hemoglobin molecules called hemoglobin S which can distort red blood cells into a sickle or crescent shape. Sickle cell disease subtypes should include a detailed genotypic description for the hemoglobin molecules (e.g., Hb S/S, Hb S/C, Hb S/β0-thalassemia).
Identifier: DOID:0081445
Synonyms: HB SS DISEASE; sickle cell diseases; sickle cell disorder; sickle cell disorders
Parent terms: is a hemoglobinopathy; is a blood protein disease
Child terms with annotated genes: sickle cell anemia (36)
Evidence codes: IAGP association of genotype and phenotype; IEP expression pattern

Associated genes (2):
- HBB (hemoglobin subunit beta): implicated, IAGP
- HP (haptoglobin): marker, IEP PMID:19023114; IEP PMID:21595649

Further genes annotated to more specific terms (35):
- HK1 (hexokinase 1)
- PECAM1 (platelet and endothelial cell adhesion molecule 1)
- F3 (coagulation factor III, tissue factor)
- HBG2 (hemoglobin subunit gamma 2)
- TGFB1 (transforming growth factor beta 1)
- HBE1 (hemoglobin subunit epsilon 1)
- NOS3 (nitric oxide synthase 3)
- CTTN (cortactin)
- MBL2 (mannose binding lectin 2)
- ACKR1 (atypical chemokine receptor 1 (Duffy blood group))
- HLA-DQB1 (major histocompatibility complex, class II, DQ beta 1)
- PGF (placental growth factor)
- CYP2C19 (cytochrome P450 family 2 subfamily C member 19)
- VEGFA (vascular endothelial growth factor A)
- F2 (coagulation factor II, thrombin)
- C3 (complement C3)
- CD40LG (CD40 ligand)
- GSTM1 (glutathione S-transferase mu 1)
- HMOX1 (heme oxygenase 1)
- CFB (complement factor B)
- BCL11A (BCL11 transcription factor A)
- GPX1 (glutathione peroxidase 1)
- ALAD (aminolevulinate dehydratase)
- TNF (tumor necrosis factor)
- PON1 (paraoxonase 1)
- CD36 (CD36 molecule (CD36 blood group))
- GCH1 (GTP cyclohydrolase 1)
- MTHFR (methylenetetrahydrofolate reductase)
- SPTA1 (spectrin alpha, erythrocytic 1)
- NPPB (natriuretic peptide B)
- HBA2 (hemoglobin subunit alpha 2)
- APOB (apolipoprotein B)
- HMBS (hydroxymethylbilane synthase)
- GSTT1 (glutathione S-transferase theta 1)
- SLC4A1 (solute carrier family 4 member 1 (Diego blood group))
